Organism: Homo sapiens
Source: SFARI Gene

Genes (94):
- ACTL6B (actin like 6B): rare single gene mutation, syndromic, functional; 16 reports
- ACY1 (aminoacylase 1): rare single gene mutation, syndromic; 13 reports
- AHI1 (Abelson helper integration site 1): rare single gene mutation, syndromic, genetic association; 24 reports
- ALDH1A3 (aldehyde dehydrogenase 1 family member A3): rare single gene mutation, syndromic; 7 reports
- ALG6 (ALG6 alpha-1,3-glucosyltransferase): rare single gene mutation, syndromic; 3 reports
- AP1S2 (adaptor related protein complex 1 subunit sigma 2): rare single gene mutation, syndromic; 8 reports
- BCORL1 (BCL6 corepressor like 1): rare single gene mutation, syndromic; 10 reports
- BRWD3 (bromodomain and WD repeat domain containing 3): rare single gene mutation, syndromic; 11 reports
- C12orf57 (chromosome 12 open reading frame 57): rare single gene mutation, syndromic; 20 reports
- CAMK2B (calcium/calmodulin dependent protein kinase II beta): rare single gene mutation, syndromic; 14 reports
- CCNK (cyclin K): rare single gene mutation, syndromic; 7 reports
- CDK13 (cyclin dependent kinase 13): rare single gene mutation, syndromic; 26 reports
- CDK8 (cyclin dependent kinase 8): rare single gene mutation, syndromic; 6 reports
- CHKB (choline kinase beta): rare single gene mutation, syndromic; 11 reports
- CSNK2B (casein kinase 2 beta): rare single gene mutation, syndromic; 13 reports
- CTNNA2 (catenin alpha 2): rare single gene mutation, syndromic; 6 reports
- CYP27A1 (cytochrome P450 family 27 subfamily A member 1): rare single gene mutation, syndromic; 7 reports
- DDX23 (DEAD-box helicase 23): rare single gene mutation, syndromic; 4 reports
- DEPDC5 (DEP domain containing 5, GATOR1 subcomplex subunit): rare single gene mutation, syndromic, functional; 28 reports
- DHX30 (DExH-box helicase 30): rare single gene mutation, syndromic; 13 reports
- DMD (dystrophin): rare single gene mutation, syndromic, genetic association, functional; 57 reports
- DOLK (dolichol kinase): rare single gene mutation, syndromic; 5 reports
- EEF1A2 (eukaryotic translation elongation factor 1 alpha 2): rare single gene mutation, syndromic; 24 reports
- FBRSL1 (fibrosin like 1): rare single gene mutation, syndromic; 6 reports
- FRMPD4 (FERM and PDZ domain containing 4): rare single gene mutation, syndromic; 14 reports
- GABRA3 (gamma-aminobutyric acid type A receptor subunit alpha3): rare single gene mutation, syndromic; 3 reports
- GALNT2 (polypeptide N-acetylgalactosaminyltransferase 2): rare single gene mutation, syndromic; 7 reports
- GATM (glycine amidinotransferase): syndromic; 2 reports
- GNB2 (G protein subunit beta 2): rare single gene mutation, syndromic; 7 reports
- GRIA3 (glutamate ionotropic receptor AMPA type subunit 3): rare single gene mutation, syndromic, functional; 18 reports
- H1-4 (H1.4 linker histone, cluster member): rare single gene mutation, syndromic; 11 reports
- H4C11 (H4 clustered histone 11): rare single gene mutation, syndromic; 4 reports
- H4C3 (H4 clustered histone 3): rare single gene mutation, syndromic; 3 reports
- H4C5 (H4 clustered histone 5): rare single gene mutation, syndromic; 6 reports
- HCFC1 (host cell factor C1): rare single gene mutation, syndromic; 13 reports
- HDAC8 (histone deacetylase 8): rare single gene mutation, syndromic, genetic association; 13 reports
- HEPACAM (hepatic and glial cell adhesion molecule): rare single gene mutation, syndromic, functional; 13 reports
- HERC2 (HECT and RLD domain containing E3 ubiquitin protein ligase 2): rare single gene mutation, syndromic, functional; 15 reports
- HOXA1 (homeobox A1): rare single gene mutation, syndromic, genetic association; 16 reports
- HUWE1 (HECT, UBA and WWE domain containing E3 ubiquitin protein ligase 1): rare single gene mutation, syndromic; 30 reports
- INTS1 (integrator complex subunit 1): rare single gene mutation, syndromic; 14 reports
- KPTN (kaptin, actin binding protein): rare single gene mutation, syndromic, functional; 10 reports
- LNPK (lunapark, ER junction formation factor): rare single gene mutation, syndromic, functional; 5 reports
- MTSS2 (MTSS I-BAR domain containing 2): rare single gene mutation, syndromic; 7 reports
- NFIX (nuclear factor I X): rare single gene mutation, syndromic; 23 reports
- NOVA2 (NOVA alternative splicing regulator 2): rare single gene mutation, syndromic; 3 reports
- NTNG2 (netrin G2): rare single gene mutation, syndromic; 6 reports
- NTRK2 (neurotrophic receptor tyrosine kinase 2): rare single gene mutation, syndromic; 12 reports
- OCRL (OCRL inositol polyphosphate-5-phosphatase): rare single gene mutation, syndromic; 11 reports
- PACS2 (phosphofurin acidic cluster sorting protein 2): rare single gene mutation, syndromic, functional; 14 reports
- PAK1 (p21 (RAC1) activated kinase 1): rare single gene mutation, syndromic; 8 reports
- PAX6 (paired box 6): rare single gene mutation, syndromic, functional; 10 reports
- PCCA (propionyl-CoA carboxylase subunit alpha): rare single gene mutation, syndromic; 14 reports
- PDZD8 (PDZ domain containing 8): rare single gene mutation, syndromic, functional; 7 reports
- PHF8 (PHD finger protein 8): rare single gene mutation, syndromic, functional; 19 reports
- PIK3R2 (phosphoinositide-3-kinase regulatory subunit 2): rare single gene mutation, syndromic; 11 reports
- POU3F3 (POU class 3 homeobox 3): rare single gene mutation, syndromic; 6 reports
- PPP2CA (protein phosphatase 2 catalytic subunit alpha): rare single gene mutation, syndromic; 6 reports
- PRKD1 (protein kinase D1): rare single gene mutation, syndromic; 7 reports
- PTPN4 (protein tyrosine phosphatase non-receptor type 4): rare single gene mutation, syndromic; 5 reports
- RAC1 (Rac family small GTPase 1): rare single gene mutation, syndromic, functional; 11 reports
- RAD21 (RAD21 cohesin complex component): rare single gene mutation, syndromic; 8 reports
- RALA (RAS like proto-oncogene A): rare single gene mutation, syndromic; 7 reports
- RHEB (Ras homolog, mTORC1 binding): rare single gene mutation, syndromic, functional; 3 reports
- RLIM (ring finger protein, LIM domain interacting): rare single gene mutation, syndromic; 7 reports
- RORA (RAR related orphan receptor A): rare single gene mutation, syndromic, genetic association, functional; 26 reports
- RSRC1 (arginine and serine rich coiled-coil 1): syndromic, genetic association; 7 reports
- SGSH (N-sulfoglucosamine sulfohydrolase): rare single gene mutation, syndromic; 11 reports
- SIK1 (salt inducible kinase 1): rare single gene mutation, syndromic, functional; 8 reports
- SLC45A1 (solute carrier family 45 member 1): rare single gene mutation, syndromic; 7 reports
- SLITRK2 (SLIT and NTRK like family member 2): rare single gene mutation, syndromic, functional; 8 reports
- SMC1A (structural maintenance of chromosomes 1A): rare single gene mutation, syndromic; 21 reports
- SNX14 (sorting nexin 14): rare single gene mutation, syndromic; 11 reports
- SOX6 (SRY-box transcription factor 6): rare single gene mutation, syndromic; 5 reports
- STAG1 (STAG1 cohesin complex component): rare single gene mutation, syndromic; 11 reports
- SYT1 (synaptotagmin 1): rare single gene mutation, syndromic; 13 reports
- TAF1 (TATA-box binding protein associated factor 1): rare single gene mutation, syndromic; 18 reports
- TBC1D23 (TBC1 domain family member 23): rare single gene mutation, syndromic; 7 reports
- TBX1 (T-box transcription factor 1): rare single gene mutation, syndromic, functional; 7 reports
- TET3 (tet methylcytosine dioxygenase 3): rare single gene mutation, syndromic; 8 reports
- TFE3 (transcription factor binding to IGHM enhancer 3): rare single gene mutation, syndromic; 8 reports
- TM4SF20 (transmembrane 4 L six family member 20): rare single gene mutation, syndromic; 4 reports
- TRAPPC6B (trafficking protein particle complex subunit 6B): rare single gene mutation, syndromic; 9 reports
- TRPM3 (transient receptor potential cation channel subfamily M member 3): rare single gene mutation, syndromic; 15 reports
- TTI2 (TELO2 interacting protein 2): rare single gene mutation, syndromic; 3 reports
- VAMP2 (vesicle associated membrane protein 2): rare single gene mutation, syndromic; 4 reports
- WASF1 (WASP family member 1): rare single gene mutation, syndromic; 5 reports
- WDR26 (WD repeat domain 26): rare single gene mutation, syndromic; 11 reports
- WDR5 (WD repeat domain 5): rare single gene mutation, syndromic; 3 reports
- XPC (XPC complex subunit, DNA damage recognition and repair factor): rare single gene mutation, syndromic; 13 reports
- ZBTB18 (zinc finger and BTB domain containing 18): rare single gene mutation, syndromic; 15 reports
- ZBTB7A (zinc finger and BTB domain containing 7A): rare single gene mutation, syndromic; 3 reports
- ZMYM3 (zinc finger MYM-type containing 3): rare single gene mutation, syndromic, genetic association; 9 reports
- ZSWIM6 (zinc finger SWIM-type containing 6): rare single gene mutation, syndromic, genetic association, functional; 8 reports

Set: Autism risk genes, SFARI syndromic only
